PDP1 (Homo sapiens): relations recorded in MSigDB transcription factor motif sets

PDP1 has its expression controlled by AHR; ATF1; ATF2; ATF3; ATF4; BPTF; CEBPA; CREB1; E4F1; HLF; JUN; NFIL3; PAX3; PITX2; SMAD4; SP1.